Organism: Xenopus laevis
Source: Xenbase phenotype annotations

Genes whose perturbation gives this phenotype (6):
- lif.L (LIF, interleukin 6 family cytokine L homeolog): mRNA injection PMID:30578761
- lif.S (LIF, interleukin 6 family cytokine S homeolog): mRNA injection PMID:30578761
- wnt8a.L (Wnt family member 8A L homeolog): mRNA injection PMID:27147711
- wnt8a.S (Wnt family member 8A S homeolog): mRNA injection PMID:27147711
- znrf3.L (zinc and ring finger 3 L homeolog): morpholino injection PMID:33149137
- znrf3.S (zinc and ring finger 3 S homeolog): morpholino injection PMID:33149137

Phenotype: abnormal anterior/posterior axis specification
Abnormal anterior/posterior axis specification.
Identifier: XPO:0103447
